# regulation of atrial cardiac muscle cell action potential (GO:0098910)

Organism: Homo sapiens
Source: miEAA, GO Annotations indirect mature

microRNAs (20):
hsa-miR-17-5p, hsa-miR-1262, hsa-miR-6736-5p, hsa-miR-4505, hsa-miR-335-5p, hsa-miR-5787, hsa-miR-647, hsa-miR-6842-3p, hsa-miR-4430, hsa-miR-6776-5p, hsa-miR-877-3p, hsa-miR-3652, hsa-miR-889-5p, hsa-miR-26b-5p, hsa-miR-6760-5p, hsa-miR-5589-5p, hsa-miR-122-5p, hsa-let-7c-5p, hsa-miR-25-3p, hsa-miR-4701-3p
